Relations of Homo sapiens ABCD2 in curated interaction databases, through Pathway Commons

ABCD2 interacts with ABCD1 (BIND/IntAct/BioGRID/HPRD) [PMID 10551832, 24658140]; ABCD3 (BIND/HPRD) [PMID 10551832]; NTRK1 (BioGRID) [PMID 25921289]; PEX19 (BIND/IntAct/BioGRID/HPRD) [PMID 10704444, 10777694, 11883941].